Organism: Mus musculus
Source: Gene Ontology annotations
Aspect: cellular component
Evidence codes: IBA biological aspect of ancestor; IDA direct assay; IEA electronic annotation; IPI physical interaction; ISO sequence orthology

Genes annotated directly (3):
- Kif3a: part of, IDA PMID:19384852; IEA; ISO
- Kif3b: part of, IDA PMID:19384852; IEA; ISO
- Kifap3 (kinesin-associated protein 3): part of, IDA PMID:19384852; IPI with Kif3a PMID:8710890; IPI with Kif3b PMID:8710890; IBA; 2 more

GO term: kinesin II complex
A complex consisting of two distinct motor subunits that form a heterodimer complexed with a third non-motor accessory subunit, the kinesin associated protein or KAP; the KIF3 heterodimer interacts via its C-terminal portion with KAP, which is thought to regulate the binding of the motor to cargo membranes.
Identifier: GO:0016939
Parent terms: is a kinesin complex
